Organism: Homo sapiens
Source: Enrichr library huMAP
Set type: proteins that physically interact with the named protein or belong to its complex
Resource: http://proteincomplexes.org/

Genes (30):
DDX21 DDX24 DDX27 DHX30 DKC1 EBNA1BP2 FYTTD1 GNL3 GZF1 IMP3 IMP4 LARP7 LYAR MPHOSPH10 MRPS22 MYBBP1A NOP16 NOP53 NOP56 PES1 RBM28 REXO4 RPF2 RPL26L1 RPL7L1
RPS5 RRS1 STAU2 TENT4B ZNF771

Set: NSA2
